# LINC00638

Organism: Homo sapiens
Source: Enrichr library lncHUB lncRNA Co-Expression
Set type: genes whose expression correlates most with the named gene across public RNA-seq samples
Resource: https://amp.pharm.mssm.edu/lnchub/

Genes (100):
CENPBD1P, PARS2, ZNF517, ZBTB42, HSH2D, LDB1, NFE2, HYAL3, ZSCAN22, HEMK1, RBM23, ZNF497, WDR24, CUL7, ZNF526, CCDC27, FNDC10, RNF24, ADCK1, ZNF70, MTA1, ZC3H10, FAM117A, NUTM2A, SPDYE3,
TSPAN32, BCORL1, ZKSCAN3, ZNF687, ZNF174, FAM86C1P, ZNF691, ZFP41, RNF31, FAM186B, MORN1, NRDE2, ZBTB9, HOMEZ, CLBA1, MED12, ZKSCAN4, SPN, CCDC71, INTS5, TSSK6, GOLGA8K, MEN1, NUTM2D, ZNF500,
CASP2, SPDYE9, ZNF619, CCDC200, VIPAS39, XRCC3, ZNF646, NUTM2B, TIGD5, DNAJC4, TRAPPC9, SPDYE17, ZNF747, CPLANE2, CINP, GOLGA8O, STYXL1, ZNF362, C14orf93, NUTM2E, IQCC, MEPCE, SPDYE8, ALG1L2, DNAJC30,
RUSF1, RNF220, WDR25, METTL25B, HEATR4, TMEM121, CBY3, CHST12, PEX6, ZMYM3, GOLGA8Q, GOLGA8R, TEX52, TEX22, DET1, AKT1, ZNF839, FBXW8, TTLL5, LRCH4, RBM14, BRF1, ZNF346, GOLGA8T, C2orf42
